GO term: M band
Species: Xenopus laevis
Database: Gene Ontology annotations
Description: The midline of aligned thick filaments in a sarcomere; location of specific proteins that link thick filaments. Depending on muscle type the M band consists of different numbers of M lines.
Identifier: GO:0031430
Synonyms: M disc; mesophragma
Parent terms: is a cellular anatomical structure; part of A band
Aspect: cellular component
Evidence codes: IEA electronic annotation

Genes annotated directly: located in, IEA (7):
lmod2.L lmod2.S lmod3.L lmod3.S nbr1.L nbr1.S sptbn1.L
